GO term: thiamine pyrophosphate binding
Species: Schizosaccharomyces pombe
Database: Gene Ontology annotations
Description: Binding to thiamine pyrophosphate, the diphosphoric ester of thiamine. Acts as a coenzyme of several (de)carboxylases, transketolases, and alpha-oxoacid dehydrogenases.
Identifier: GO:0030976
Synonyms: aneurine pyrophosphate binding; cocarboxylase binding; diphosphothiamin binding; thiamin pyrophosphate binding; TPP binding
Parent terms: is a vitamin binding; is a anion binding; is a cation binding; is a quaternary ammonium group binding; is a heterocyclic compound binding; is a sulfur compound binding
Aspect: molecular function
Evidence codes: IBA biological aspect of ancestor; IEA electronic annotation

Genes annotated directly (1):
- hac1 (2-hydroxyacyl-CoA lyase Hac1): enables, IEA; IBA

Genes annotated directly: enables, IEA (6):
ilv1, kgd1, pdc101, pdc102, pdc201, pdc202
